Curated Gene Ontology annotations of one organism
Evidence codes: ISS sequence or structural similarity

mitochondrial inner membrane (cellular component, GO:0005743)
- MT-CYB (Cytochrome b): located in, ISS

Organism: Cyrtonyx montezumae
